Organism: Homo sapiens
Source: PanelApp Australia gene panels (green: diagnostic grade; amber: borderline; red: low evidence) (part 3 of 6)

Genes on the panel, continued:
- FH: green, (biallelic; Fumurase deficiency MIM# 606812)
- FHL1: red, (x-linked; Myofibrillar myopathy; Emery-Dreifuss muscular dystrophy)
- FHL2: red, (monoallelic; Cardiomyopathy, hypertrophic)
- FKBP10: green, (biallelic; Osteogenesis imperfecta, type XI, OMIM:610968) PMID:34173012
- FKBPL: red, (monoallelic; Infertility)
- FKRP: red, (biallelic; Muscular dystrophy-dystroglycanopathy MONDO:0018276)
- FKTN: red, (biallelic; Muscular dystrophy-dystroglycanopathy MONDO:0018276)
- FLAD1: green, (biallelic; Lipid storage myopathy due to flavin adenine dinucleotide synthetase deficiency, MIM#	255100) PMID:30680745 PMID:31392824
- FLCN: red, (monoallelic; Birt-Hogg-Dube syndrome, MIM# 135150)
- FLG: red, (monoallelic; Ichthyosis vulgaris)
- FLNA: red, (x-linked; FLNA-related disorders; Frontometaphyseal dysplasia 305620)
- FLNC: red, (monoallelic; Myofibrillar myopathy)
- FMO3: red, (biallelic; Trimethylaminuria)
- FOLR1: green, (biallelic; Neurodegeneration due to cerebral folate transport deficiency, MIM# 613068) PMID:19732866 PMID:30420205
- FOXA2: green, (monoallelic; Hyperinsulinism MONDO:0002177)
- FOXC1: red, (monoallelic; Axenfeld-Rieger syndrome, type 3, MIM# 602482)
- FOXC2: red, (monoallelic; Lymphoedema-distichiasis syndrome, MIM# 153400)
- FOXE1 (forkhead box E1): green, (biallelic; Bamforth-Lazarus syndrome MIM# 241850) PMID:33272083 PMID:2918525
- FOXF1: red, (monoallelic; Alveolar capillary dysplasia with misalignment of pulmonary veins, MIM# 265380)
- FOXF2: red, (monoallelic; Disorders of sex development with cleft palate)
- FOXH1 (forkhead box H1): red, (monoallelic; Congenital heart defects)
- FOXI1: red, (biallelic; autosomal recessive distal renal tubular acidosis MONDO:0018440)
- FOXN1: green, (both monoallelic and biallelic; T-cell immunodeficiency, congenital alopecia, and nail dystrophy, autosomal recessive MIM# 601705; T-cell lymphopenia, infantile, with or without nail dystrophy) PMID:31447097 PMID:18339010
- FOXP3: green, (x-linked; IPEX syndrome, MIM#304790)
- FRAS1: red, (biallelic; Fraser syndrome 1, MIM#219000)
- FREM1: red, (biallelic; Manitoba oculotrichoanal syndrome)
- FREM2: red, (biallelic; Fraser syndrome)
- FSCN2: red, (monoallelic; Retinitis pigmentosa)
- FTCD (formimidoyltransferase cyclodeaminase): red, (biallelic; Glutamate formiminotransferase deficiency)
- FTL: red, (monoallelic; Neurodegeneration with brain iron accumulation 3, MIM# 606159)
- FUCA1: green, (biallelic; Fucosidosis, MIM# 230000) PMID:33266441
- FXN: red, (biallelic; Friedreich ataxia MONDO:0100339)
- G6PC1: green, (biallelic; Glycogen storage disease Ia, MIM#232200) PMID:25356975
- G6PC3: green, (biallelic; Neutropaenia, congenital, MIM#612541)
- G6PD: green, (x-linked; Glucose-6-phosphate dehydrogenase deficiency, MIM#300908)
- GAA: green, (biallelic; Glycogen storage disease II, Pompe disease, MIM# 232300)
- GABRA1 (gamma-aminobutyric acid type A receptor subunit alpha1): red, (monoallelic; Epilepsy, idiopathic generalised)
- GABRG2: red, (monoallelic; Epileptic encephalopathy, early infantile, 74 MIM# 618396; Epilepsy, generalized, with febrile seizures plus, type 3 MIM# 607681) PMID:27864268
- GALC (galactosylceramidase): green, (biallelic; Krabbe disease, MIM#245200)
- GALE: green, (biallelic; Galactose epimerase deficiency	, MIM#230350)
- GALK1: green, (biallelic; Galactokinase deficiency with cataracts, MIM#230200)
- GALM: green, (biallelic; Galactosemia IV MIM#618881)
- GALNS: green, (biallelic; Mucopolysaccharidosis IVA, MIM#253000)
- GALNT3: green, (biallelic; Tumoral calcinosis, hyperphosphatemic, familial, 1, MIM# 211900)
- GALT: green, (biallelic; Galactosaemia, MIM#230400)
- GAMT: green, (biallelic; Cerebral creatine deficiency syndrome 2, MIM#	612736)
- GAN: red, (biallelic; Giant axonal neuropathy-1, MIM#256850)
- GATA1: red, (x-linked; Blackfan-Diamond anaemia, ORPHA:124; Congenital erythropoietic porphyria, ORPHA:79277)
- GATA2: green, (monoallelic; Immunodeficiency 21 MIM#  614172; Emberger syndrome MIM# 614038) PMID:30047422
- GATA3: green, (monoallelic; Hypoparathyroidism, sensorineural deafness, and renal dysplasia, MIM# 146255)
- GATA4: green, (monoallelic; Neonatal diabetes mellitus, MONDO:0016391, GATA4-related)
- GATA5: red, (monoallelic; Familial atrial fibrillation)
- GATA6: red, (monoallelic; Atrial fibrillation)
- GATAD1: red, (biallelic; Cardiomyopathy, dilated, 2B)
- GATM: green, (biallelic; Cerebral creatine deficiency syndrome 3 MIM#612718)
- GBA1: green, (biallelic; Gaucher disease type 1, MIM#230800)
- GBE1: red, (biallelic; Polyglucosan body disease, adult form; Glycogen storage disease IV)
- GCDH: green, (biallelic; Glutaric aciduria, type I, MIM#231670)
- GCH1: green, (biallelic; Hyperphenylalaninemia, BH4-deficient, B, MIM# 233910; Dystonia, DOPA-responsive, with or without hyperphenylalaninemia, MIM# 128230) PMID:32456656 PMID:20301681
- GCK: green, (both monoallelic and biallelic; Hyperinsulinemic hypoglycemia, familial, MIM#602485)
- GCLC: red, (biallelic; Hemolytic anemia due to gamma-glutamylcysteine synthetase deficiency)
- GCM2: green, (both monoallelic and biallelic (but biallelic mutations cause a more severe disease form); Hyperparathyroidism 4, OMIM #617343; Hypoparathyroidism, familial isolated 2, OMIM #618883) PMID:27745835 PMID:20190276
- GCSH: red, (biallelic; Glycine encephalopathy)
- GDAP1 (ganglioside induced differentiation associated protein 1): red, (both monoallelic and biallelic (but biallelic mutations cause a more severe disease form); Charcot-Marie-Tooth disease, axonal, type 2K, MIM#607831; Charcot-Marie-Tooth disease, axonal, with vocal cord paresis, MIM#607706)
- GDF1: red, (monoallelic; Congenital heart defects)
- GDNF: red, (monoallelic; Hirschsprung disease; Central hypoventilation syndrome)
- GFAP: amber, (monoallelic; Alexander disease, MIM#203450)
- GFER (growth factor, augmenter of liver regeneration): red, (biallelic; Myopathy, mitochondrial progressive, with congenital cataract, hearing loss, and developmental delay)
- GFI1: green, (monoallelic; Neutropenia, severe congenital 2, autosomal dominant, MIM# 613107) PMID:12778173 PMID:20560965
- GFM1: red, (biallelic; Combined oxidative phosphorylation deficiency 1, MIM#609060)
- GFPT1: red, (biallelic; Congenital myasthenic syndrome, limb-girdle, MIM#610542)
- GGCX (gamma-glutamyl carboxylase): green, (biallelic; Vitamin K-dependent clotting factors, combined deficiency of, 1 MIM# 277450) PMID:28125048
- GH1: green, (both monoallelic and biallelic; Growth hormone deficiency, isolated, type IA, MIM# 262400; Growth hormone deficiency, isolated, type II, MIM# 173100)
- GHR: green, (both monoallelic and biallelic; Growth hormone insensitivity, partial, MIM# 604271; Laron dwarfism, MIM# 262500)
- GHRHR: green, (biallelic; Growth hormone deficiency, isolated, type IV, MIM# 618157) PMID:8528260 PMID:10084571
- GIPC3 (GIPC PDZ domain containing family member 3): green, (biallelic; Deafness, autosomal recessive 15, MIM# 601869)
- GJA1: red, (both monoallelic and biallelic; Oculodentodigital dysplasia, autosomal recessive, MIM# 257850; Oculodentodigital dysplasia, MIM# 164200)
- GJA5: red, (monoallelic; Atrial fibrillation, familial, 11, MIM# 614049)
- GJB1: red, (x-linked; Charcot-Marie-Tooth neuropathy, X-linked dominant, 1, MIM# 302800)
- GJB2: green, (biallelic; Deafness, autosomal recessive 1A, MIM# 220290)
- GJC2: red, (both monoallelic and biallelic; Spastic paraplegia 44, autosomal recessive MIM#613206; Leukodystrophy, hypomyelinating, 2 MIM#608804)
- GLA: green, (x-linked; Fabry disease (MIM# 301500)) PMID:30017653
- GLB1: red, (biallelic; GM1-gangliosidosis, type I MIM#230500; GM1-gangliosidosis, type II MIM# 230600) PMID:34539759
- GLDC: amber, (biallelic; Glycine encephalopathy, MIM# 605899) PMID:16404748 PMID:34513771
- GLE1 (GLE1 RNA export mediator): red, (biallelic; Lethal arthrogryposis with anterior horn cell disease)
- GLI2: red, (monoallelic; Holoprosencephaly-9)
- GLI3: red, (monoallelic; Polydactyly, postaxial, types A1 and B, MIM#174200; Greig cephalopolysyndactyly syndrome MIM#175700)
- GLIS3: green, (biallelic; Diabetes mellitus, neonatal, with congenital hypothyroidism MIM#610199) PMID:29406006 PMID:29992946
- GLRA1: green, (both monoallelic and biallelic; Hyperekplexia, hereditary 1, autosomal dominant or recessive, MIM#149400) PMID:32319239 PMID:25356525
- GLRB: red, (biallelic; Hyperekplexia 2, autosomal recessive; Hyperekplexia 2, MIM#	614619)
- GLUD1: green, (monoallelic; Hyperinsulinism, MIM#606762) PMID:35752848
- GLUL: red, (biallelic; Congenital brain dysgenesis due to glutamine synthetase deficiency)
- GMPPA: red, (biallelic; Congenital disorder of glycosylation)
- GNAS (GNAS complex locus): green, (monoallelic; Pseudopseudohypoparathyroidism; Pseudohypoparathyroidism)
- GNE: amber, (biallelic; Nonaka myopathy, MIM# 605820)
- GNPTAB: red, (biallelic; Mucolipidosis II alpha/beta, MIM# 252500, MONDO:0009650; Mucolipidosis III alpha/beta, MIM# 252600, MONDO:0018931)
- GNPTG: red, (biallelic; Mucolipidosis III gamma, MIM# 252605) PMID:20301784
- GNS (glucosamine (N-acetyl)-6-sulfatase): red, (biallelic; Mucopolysaccharidosis type IIID, MIM#	252940) PMID:31536183
- GOT2: green, (biallelic; Developmental and epileptic encephalopathy 82, MIM#	618721)
- GPC3: red, (x-linked; Simpson-Golabi-Behmel syndrome, type 1, MIM# 312870)
- GPC4: red, (x-linked; Simpson-Golabi-Behmel syndrome)
- GPC6: red, (biallelic; Omodysplasia)
- GPD1L: red, (monoallelic; Brugada syndrome 2, MIM# 611777)
- GPHN: red, (biallelic; Hyperekplexia)
- GPIHBP1 (glycosylphosphatidylinositol anchored high density lipoprotein binding protein 1): green, (biallelic; Hyperlipoproteinemia, type 1D MIM#615947; familial chylomicronemia syndrome) PMID:31390500
- GPR143: red, (x-linked; Ocular albinism, type I, Nettleship-Falls type, MIM# 300500)
- GPR161: red, (monoallelic; Medulloblastoma predisposition syndrome MIM#155255)
- GPSM2: red, (biallelic; Chudley-McCullough syndrome MIM#604213)
- GPX1: red, (biallelic; Hemolytic anemia due to glutathione peroxidase deficiency)
- GREB1L: green, (monoallelic; Deafness, autosomal dominant 80	MIM#619274)
- GRHL2: red, (both monoallelic and biallelic; Ectodermal dysplasia/short stature syndrome MIM#616029; Corneal dystrophy, posterior polymorphous, 4, MIM# 618031)
- GRHPR: green, (biallelic; Hyperoxaluria, primary, type II, MIM# 260000)
- GRIN2A: red, (monoallelic; Epilepsy with neurodevelopmental defects)
- GRXCR1: green, (biallelic; Deafness, autosomal recessive 25, MIM#	613285) PMID:26445815 PMID:20137778
- GSDME: red, (monoallelic; Deafness, autosomal dominant 5, MIM# 600994)
- GSS: red, (biallelic; Glutathione synthetase deficiency, MIM# 266130; Haemolytic anemia due to glutathione synthetase deficiency 231900)
- GTF2H5: red, (biallelic; Trichothiodystrophy)
- GUCY2C: red, (biallelic; Meconium ileus)
- GUSB: green, (biallelic; Mucopolysaccharidosis VII, MIM#253220)
- GYG1: red, (biallelic; Glycogen storage disease XV)
- GYS2: green, (biallelic; Glycogen storage disease 0, liver (MIM#240600))
- H19: red, (unknown; Beckwith-Wiedemann Syndrome)
- HADH: green, (biallelic; 3-hydroxyacyl-CoA dehydrogenase deficiency, MIM# 231530)
- HADHA: green, (biallelic; Mitochondrial trifunctional protein deficiency, MIM#609015; LCHAD deficiency, MIM#	609016) PMID:30029694
- HADHB: green, (biallelic; Mitochondrial trifunctional protein deficiency, MIM#609015)
- HAMP: red, (biallelic; Haemochromatosis)
- HARS1: red, (biallelic; Usher syndrome type 3B)
- HARS2: red, (biallelic; Perrault syndrome 2, MIM# 614926)
- HAS2: red, (monoallelic; Congenital heart disease)
- HAX1: green, (biallelic; Neutropenia, severe congenital 3, autosomal recessive, MIM# 610738; Kostmann syndrome MONDO:0012548)
- HBA1: amber, (biallelic; Thalassaemia alpha, MIM#604131)
- HBA2: amber, (biallelic; Thalassemia, alpha, MIM#604131)
- HBB: green, (biallelic; Sickle cell anaemia, MIM# 603903)
- HCCS: red, (x-linked; Microphthalmia)
- HCFC1: red, (x-linked; Methylmalonic aciduria and homocysteinemia, cblX type, MIM#	309541) PMID:20301503 PMID:26893841
- HCN4: red, (monoallelic; Brugada syndrome)
- HDAC8 (histone deacetylase 8): red, (x-linked; Cornelia de Lange syndrome 5, MIM# 300882)
- HELLS: green, (biallelic; Immunodeficiency-centromeric instability-facial anomalies syndrome 4, MIM# 616911)
- HERC2: red, (biallelic; Autism spectrum disorder)
- HESX1: green, (both monoallelic and biallelic; Pituitary hormone deficiency, combined, 5, MIM# 182230)
- HEXA: red, (biallelic; GM2-gangliosidosis, several forms 272800; Tay-Sachs disease 272800)
- HEXB: red, (biallelic; Sandhoff disease, infantile, juvenile, and adult forms, MIM# 268800)
- HFE: red, (biallelic; Hemochromatosis)
- HGD: amber, (biallelic; Alkaptonuria MIM#203500) PMID:34344451 PMID:12501223
- HGF: green, (biallelic; Deafness, autosomal recessive 39, MIM# 608265)
- HGSNAT: red, (biallelic; Mucopolysaccharidosis type IIIC (Sanfilippo C), MIM# 252930)
- HIBCH: green, (biallelic; 3-hydroxyisobutryl-CoA hydrolase deficiency MIM#250620) PMID:32642440 PMID:17160907
- HINT1: red, (biallelic; Neuromyotonia and axonal neuropathy, autosomal recessive, MIM# 137200; Gamstorp-Wohlfart syndrome, MONDO:0007646)
- HJV: red, (biallelic; Haemochromatosis)
- HK1: green, (monoallelic; Hyperinsulinism MONDO:0002177, HK1-related)
- HLCS: green, (biallelic; Holocarboxylase synthetase deficiency, MIM#253270)
- HMBS (hydroxymethylbilane synthase): red, (monoallelic; Porphyria, acute intermittent)
- HMGCL: green, (biallelic; 3-hydroxy-3-methylglutaric aciduria, MIM#246450)
- HMGCS2: amber, (biallelic; HMG-CoA synthase-2 deficiency MIM#605911)
- HNF1A: amber, (monoallelic; MODY, type III	, MIM#600496)
- HNF1B: red, (monoallelic; Renal cysts and diabetes syndrome)
- HNF4A: amber, (monoallelic; Fanconi renotubular syndrome 4, with maturity-onset diabetes of the young, MIM#	616026; Hypoglycaemia, hyperinsulinaemic, MIM#125850)
- HOGA1 (4-hydroxy-2-oxoglutarate aldolase 1): green, (biallelic; Hyperoxaluria, primary, type III MIM#613616) PMID:20797690 PMID:21896830
- HOMER2: red, (monoallelic; Deafness, autosomal dominant 68, MIM# 616707)
- HOMEZ (homeobox and leucine zipper encoding): red, (monoallelic; Congenital heart disease)
- HOXA1: red, (biallelic; Athabaskan brainstem dysgenesis syndrome)
- HPD: red, (biallelic; Tyrosinemia, type III; Hawkinsinuria	, MIM#140350) PMID:9343288 PMID:32520295
- HPRT1: red, (x-linked; Lesch-Nyhan syndrome, MIM# 300322) PMID:18067674
- HPS1: red, (biallelic; Hermansky-Pudlak syndrome 1, MIM# 203300)
- HPS3: red, (biallelic; Hermansky-Pudlak syndrome 3, MIM# 614072)
- HPS4: red, (biallelic; Hermansky-Pudlak syndrome 4, MIM# 614073)
- HPS5: red, (biallelic; Hermansky-Pudlak syndrome 5 (MIM#614074))
- HPS6: red, (biallelic; Hermansky-Pudlak syndrome 6)
- HRAS: red, (monoallelic; Costello syndrome, MIM# 218040)
- HSD11B2: green, (biallelic; Apparent mineralocorticoid excess, MIM# 218030; MONDO:0009025)
- HSD17B10: red, (x-linked; HSD10 mitochondrial disease, MIM# 300438) PMID:22127393
- HSD17B3: red, (biallelic; Pseudohermaphroditism, male, with gynecomastia MIM#264300)
- HSD17B4: red, (biallelic; D-bifunctional protein deficiency, AR (MIM#261515); Perrault syndrome 1, AR (MIM#233400))
- HSD3B2: green, (biallelic; Adrenal hyperplasia, congenital, due to 3-beta-hydroxysteroid dehydrogenase 2 deficiency MIM# 201810)
- HSD3B7: green, (biallelic; Bile acid synthesis defect, congenital, 1 MIM#607765)
- HSPB8: red, (monoallelic; Neuropathy, distal hereditary motor type IIA, 158590; Charcot-Marie-Tooth disease, axonal, type 2L, MIM# 608673)
- HSPG2: red, (biallelic; Schwartz-Jampel syndrome, type 1, MIM# 255800; MONDO:0009717)
- HTRA1: red, (biallelic; CARASIL syndrome, MIM# 600142)
- HYCC1: red, (biallelic; Hypomyelinating leukodystrophy 5 MONDO:0012514)
- HYDIN: red, (biallelic; Primary ciliary dyskinesia)
- HYLS1: red, (biallelic; Hydrolethalus syndrome)
- IARS1: amber, (biallelic; Growth retardation, impaired intellectual development, hypotonia, and hepatopathy, MIM#617093) PMID:27426735 PMID:34194004
- ICOS: green, (biallelic; Immunodeficiency, common variable, 1 MIM# 607594)
- IDS: green, (x-linked; Mucopolysaccharidosis II (MPS2, Hunter syndrome) 309900)
- IDUA: green, (biallelic; Mucopolysaccharidosis type 1, MONDO:0001586)
- IFITM5: green, (monoallelic; Osteogenesis imperfecta, type V MIM#610967) PMID:22863190 PMID:22863195
- IFNAR1: red, (biallelic; Immunodeficiency 106, susceptibility to viral infections, MIM# 619935)
- IFNGR1: amber, (both monoallelic and biallelic; Immunodeficiency 27A, mycobacteriosis, AR, MIM# 209950; Immunodeficiency 27B, mycobacteriosis, AD, MIM# 615978)
- IFNGR2: amber, (biallelic; Immunodeficiency 28, mycobacteriosis, MIM# 614889)
- IFT122: red, (biallelic; Cranioectodermal dysplasia)
- IFT43: red, (biallelic; Cranioectodermal dysplasia)
- IFT80: red, (biallelic; Asphyxiating thoracic dystrophy 2)
- IGBP1: red, (x-linked; Agenesis of the corpus callosum - intellectual deficit - coloboma - micrognathia)
- IGF1 (insulin like growth factor 1): green, (biallelic; Insulin-like growth factor I deficiency, MIM# 608747)
- IGHM: green, (biallelic; Agammaglobulinaemia 1, MIM#	601495)
- IGHMBP2: red, (biallelic; Neuronopathy, distal hereditary motor, type VI, MIM# 604320; Charcot-Marie-Tooth disease, axonal, type 2S, MIM# 616155)
- IGLL1: green, (biallelic; Agammaglobulinaemia 2, MIM#	613500)
- IGSF1: green, (x-linked; Hypothyroidism, central, and testicular enlargement, MIM# 300888)
- IKBKB: green, (biallelic; Immunodeficiency 15B, MIM#	615592)
- IKBKG: amber, (x-linked; Immunodeficiency 33 (300636))
- IKZF1: green, (monoallelic; Immunodeficiency, common variable, 13 MIM# 616873)
- IL10: green, (biallelic; Autoinflammatory syndrome, MONDO:0019751, IL10-related) PMID:22236434 PMID:20951137
- IL10RA: green, (biallelic; Inflammatory bowel disease 28, early onset, autosomal recessive, MIM# 613148)
- IL10RB: green, (biallelic; Inflammatory bowel disease 25, early onset, autosomal recessive, MIM#	612567)
- IL1RN: green, (biallelic; Interleukin 1 receptor antagonist deficiency, MIM# 612852)
- IL21R: green, (biallelic; Immunodeficiency 56, MIM# 615207)
- IL2RA: green, (biallelic; Immunodeficiency 41 with lymphoproliferation and autoimmunity, MIM# 606367)
- IL2RB: green, (biallelic; Immunodeficiency 63 with lymphoproliferation and autoimmunity	, MIM#618495)
- IL2RG: green, (x-linked; Severe combined immunodeficiency, X-linked, MIM#312863)
- IL36RN: green, (biallelic; Psoriasis 14, pustular, MIM# 614204) PMID:31286990
- IL7R: green, (biallelic; Severe combined immunodeficiency, T-cell negative, B-cell/natural killer cell-positive type MIM#608971)
- ILDR1: green, (biallelic; Deafness, autosomal recessive 42, MIM# 609646)
- ILK (integrin linked kinase): red, (monoallelic; Cardiomyopathy, dilated)
- INS: green, (both monoallelic and biallelic; Diabetes mellitus, insulin-dependent, 2, MIM# 125852; Diabetes mellitus, permanent neonatal 4, MIM# 618858)
- INSR: red, (both monoallelic and biallelic; Hyperinsulinemic hypoglycemia, familial, 5, MIM# 609968; Leprechaunism, MIM# 246200)
- INVS: red, (biallelic; Nephronophthisis 2, infantile, (MIM#602088))
- IQCB1: red, (biallelic; Senior-Loken syndrome 5, MIM# 609254)
- IRAK4: green, (biallelic; Immunodeficiency 67, MIM#	607676)
- IRF6: red, (monoallelic; Popliteal pterygium syndrome 1MIM#119500; van der Woude syndrome MIM#119300)
- IRF8: green, (biallelic; Immunodeficiency 32B, monocyte and dendritic cell deficiency, autosomal recessive, MIM# 226990)
- IRS1: red, (monoallelic; Diabetes mellitus, noninsulin dependent)
- IRS4: green, (x-linked; Hypothyroidism, congenital, nongoitrous, 9, MIM# 301035) PMID:30061370
- ISCU: red, (monoallelic; Myopathy with defiency of succinate dehydrogenase)
- ISL1: red, (monoallelic; Diabetes, type 2)
- ITGA2B: green, (biallelic; Glanzmann thrombasthaenia 1, MIM# 273800)
- ITGA3: red, (biallelic; Interstitial lung disease, nephrotic syndrome, and epidermolysis bullosa, congenital)
- ITGA6: red, (biallelic; Epidermolysis bullosa, junctional, with pyloric stenosis)
- ITGA7: red, (biallelic; Congenital muscular dystrophy with integrin deficiency)
- ITGB2: green, (biallelic; Leukocyte adhesion deficiency, MIM#	116920)
- ITGB3: green, (biallelic; Glanzmann thrombasthenia 2, MIM#	619267)
- ITGB4: red, (both monoallelic and biallelic; Epidermolysis bullosa of hands and feet, MIM# 131800; Epidermolysis bullosa, junctional, non-Herlitz type, MIM# 226650)
- ITK: green, (biallelic; Lymphoproliferative syndrome 1, MIM#	613011)
- IVD: green, (biallelic; Isovaleric acidemia, MIM#243500)
- IYD: green, (biallelic; Thyroid dyshormonogenesis 4, MIM# 274800) PMID:18765512 PMID:30240412
- JAG1: red, (monoallelic; Alagille syndrome, MIM# 1 118450)
- JAGN1: green, (biallelic; Neutropenia, severe congenital, 6, autosomal recessive, MIM# 616022) PMID:25129144
- JAK3: green, (biallelic; SCID, autosomal recessive, T-negative/B-positive type, MIM#600802)
- JPH2 (junctophilin 2): red, (monoallelic; Cardiomyopathy, hypertrophic)
- JUP: amber, (biallelic; Arrhythmogenic right ventricular dysplasia 12 MIM# 611528; Naxos disease MIM# 601214)
- KANSL1 (KAT8 regulatory NSL complex subunit 1): red, (monoallelic; Koolen-De Vries syndrome, MIM# 610443)
- KARS1: red, (biallelic; Leukoencephalopathy with or without deafness (LEPID), MIM#619147; Deafness, autosomal recessive 89, MIM# 613916) PMID:30737337 PMID:30715177
- KAT6B: red, (monoallelic; SBBYSS syndrome MIM #603736; Genitopatellar syndrome MIM #606170)
- KBTBD13: red, (both monoallelic and biallelic; Nemaline myopathy 6, autosomal dominant, MIM# 609273; Hereditary motor neuropathy late-onset)
- KCNA1: red, (monoallelic; Episodic ataxia/myokymia syndrome, MIM# 160120)
- KCNA5: red, (monoallelic; Atrial fibrillation, familial, 7, MIM# 612240)
- KCND3: red, (monoallelic; Brugada syndrome)
- KCNE1: red, (monoallelic; Long QT syndrome 5, MIM# 613695)
- KCNE2: red, (monoallelic; Long QT syndrome 6, MIM# 613693)
- KCNE3: red, (monoallelic; Brugada syndrome)
- KCNE5 (potassium voltage-gated channel subfamily E regulatory subunit 5): red, (monoallelic; Atrial fibrillation)
- KCNH2: green, (monoallelic; Long QT syndrome 2, MIM# 613688)
- KCNJ1: green, (biallelic; Bartter syndrome, type 2, 241200)
- KCNJ11: green, (both monoallelic and biallelic; Diabetes mellitus, transient neonatal, 3 610582; Diabetes, permanent neonatal, with or without neurologic features 606176)
- KCNJ18: red, (monoallelic; Hypokalaemic periodic paralysis)
- KCNJ2: green, (monoallelic; Andersen syndrome MIM#170390)
- KCNJ5: red, (monoallelic; Long QT syndrome)
- KCNJ8: red, (monoallelic; Sudden infant death syndrom)
- KCNQ1: green, (both monoallelic and biallelic; Jervell and Lange-Nielsen syndrome MIM#220400; Long QT syndrome 1, MIM# 192500)
- KCNQ1OT1 (KCNQ1 opposite strand/antisense transcript 1): red, (unknown; Beckwith-Wiedemann syndrome)
- KCNQ2: red, (monoallelic; Seizures, benign neonatal, 1, MIM#	121200; Epilepsy, benign neonatal)
- KCNQ3: red, (monoallelic; Epilepsy, benign neonatal)
- KCNQ4: red, (monoallelic; Deafness, autosomal dominant 2A, MIM# 600101)
- KCNT1: red, (monoallelic; Developmental and epileptic encephalopathy 14, MIM#	614959)
- KCTD7: red, (biallelic; Epilepsy, progressive myoclonic 3, with or without intracellular inclusions (MIM#611726))
- KDELR2: green, (biallelic; Osteogenesis imperfecta 21, MIM# 619131)
- KDM5B: red, (monoallelic; Congenital heart disease)
- KDM6A: red, (x-linked; Kabuki syndrome 2, MIM#300867)
- KIF1B: red, (monoallelic; Charcot-Marie-Tooth disease)
- KIF21A: red, (monoallelic; Fibrosis of extraocular muscles, congenital, 1/3B, MIM# 135700)
- KIF22: red, (monoallelic; Spondyloepimetaphyseal dysplasia with joint laxity, type 2)
- KIFBP: red, (biallelic; Goldberg-Shprintzen megacolon syndrome)
- KIT: red, (monoallelic; Piebaldism, MIM# 172800 Gastrointestinal stromal tumor, familial, MIM# 606764)
- KLF1: red, (monoallelic; Dyserythropoietic anaemia, congenital, type IV, MIM# 613673) PMID:33339573 PMID:32815883
- KLHL3: green, (both monoallelic and biallelic; Pseudohypoaldosteronism, type IID, MIM# 614495)
- KLHL40: red, (biallelic; Nemaline myopathy 8, autosomal recessive, MIM# 615348)
- KLHL41 (kelch like family member 41): red, (biallelic; Nemaline myopathy 9, MIM# 615731)
- KMT2D: red, (monoallelic; Kabuki syndrome 1, MIM# 147920)
- KPTN: red, (biallelic; Macrocephaly, neurodevelopmental delay, and seizures)
- KRAS: red, (monoallelic; Cardiofaciocutaneous syndrome 2, MIM# 615278; Noonan syndrome 3, MIM# 609942)
- KRIT1: red, (monoallelic; Cerebral cavernous malformations-1 MIM# 116860) PMID:30061145 PMID:20301470
- KRT14: red, (both monoallelic and biallelic (but biallelic mutations cause a more severe disease form); Epidermolysis bullosa simplex, recessive 1, 601001; Dermatopathia pigmentosa reticularis, 125595)
- KRT16: red, (monoallelic; Palmoplantar keratoderma, nonepidermolytic, focal (MIM#613000) Pachyonychia congenita 1 (MIM#167200))
- KRT17: red, (monoallelic; Pachyonychia congenita 2, MIM#167210 Steatocystoma multiplex, MIM# 184500)
- KRT18: red, (monoallelic; Cirrhosis, cryptogenic)
- KRT5: red, (both monoallelic and biallelic; Dowling-Degos disease 1, MIM# 179850; Epidermolysis bullosa simplex-MCR, MIM# 609352)
- KRT6A: red, (monoallelic; Pachyonychia congenita 3 (MIM#615726))
- KRT6B: red, (monoallelic; Pachyonychia congenita)
- KRT8: red, (monoallelic; Cirrhosis, cryptogenic)
- L1CAM: red, (x-linked; Hydrocephalus due to aqueductal stenosis, MIM# 307000)
- LAMA2: green, (biallelic; Muscular dystrophy, congenital, merosin deficient or partially deficient, MIM# 607855)
- LAMA3: red, (biallelic; Epidermolysis bullosa, junctional 2B, severe, MIM# 619784)
- LAMA4: red, (monoallelic; Cardiomyopathy, dilated)
- LAMB2 (laminin subunit beta 2): red, (biallelic; Nephrotic syndrome, type 5, with or without ocular abnormalities, MIM# 614199; Pierson syndrome, MIM# 609049)
- LAMB3: red, (both monoallelic and biallelic (but biallelic mutations cause a more severe disease form); Amelogenesis imperfecta, type IA, MIM# 104530; Epidermolysis bullosa, junctional, Herlitz type, MIM# 226700)

Panel: Genomic newborn screening: BabyScreen+
This panel has been curated for use by the BabyScreen+ newborn screening project. Criteria used in condition selection: -Analytical validity:the variant spectrum is currently reliably detectable by accredited WGS pipelines. -Clinical validity: the gene-disease relationship is well established (generally corresponding to Strong/Definitive by ClinGen criteria) -Disease onset: exclusively or predominantly in childhood (<5 years) -Disease severity: causing significant morbidity or mortality -Diseases with an effective treatment available that alters the natural history of disease (e.g. medication, dietary supplement, enzyme replacement therapy, transplantation, gene therapy) Desirable: non-genetic confirmatory testing available Sources used in the development of this panel: gene lists developed by BabySeq, NC-Nexus, BeginNGS, BabyBeyond, Acute Care Additional Paediatric Findings, Guardian, Generation Study; additional resources rx-genes (PMID 33350578), TreatableID app (PMID 33845862), ClinGen Pediatric Actionability consensus assertions (definitive, strong and moderate; December 2022). Version 1.0 of the panel was used in the BabyScreen+ study (PMID 38275146, 41068466)
Parent terms: is a Screening
